Organism: Mus musculus
Source: Gene Ontology annotations
Aspect: molecular function
Evidence codes: ISO sequence orthology; ISS sequence or structural similarity

Genes annotated directly (1):
- Best2 (bestrophin 2): enables, ISS; ISO

Further genes annotated to more specific terms (28):
Aqp1, Bnip1, Cftr, Cnga1, Cnga2, Cnga3, Cnga4, Cngb1, Cngb3, Hcn1, Hcn2, Hcn4, Itpr1, Itpr2, Itpr3, Mcoln1, Mcoln2, Mcoln3, Pex5l, Pkd2, Ryr1, Ryr2, Ryr3, Tpcn1, Tpcn2,
Trpa1, Trpm2, Trpv1

GO term: intracellularly ligand-gated monoatomic ion channel activity
Enables the transmembrane transfer of an ion by a channel that opens when a specific intracellular ligand has been bound by the channel complex or one of its constituent parts.
Identifier: GO:0005217
Synonyms: intracellular ligand-gated monoatomic ion channel activity
Parent terms: is a ligand-gated monoatomic ion channel activity
Child terms with annotated genes: intracellularly cyclic nucleotide-activated monoatomic cation channel activity (11); intracellularly gated calcium channel activity (16); intracellularly phosphatidylinositol-3,5-bisphosphate-gated monatomic cation channel activity (3); intracellularly ATP-gated ion channel activity (1)
